Organism: Homo sapiens
Source: Harmonizome dataset Reactome Pathways 2024
Set type: pathway
Association: protein-pathway associations from curated pathways
Measurement: association by literature curation

Genes (57):
CANX, CSNK1A1, DAD1, DDOST, EDEM2, FUT8, GALNT1, GANAB, GOLGA7, GSK3A, GSK3B, MAGT1, MAN1B1, MAN2A1, MGAT1, MGAT2, MGAT4A, MGAT4B, MGAT4C, MGAT5, MOGS, PARP10, PARP14, PARP16, PARP4,
PARP6, PARP8, PARP9, PRKCSH, PRMT1, RPN1, RPN2, RPS27A, SRPK1, SRPK2, ST3GAL1, ST3GAL2, ST3GAL3, ST3GAL4, ST6GAL1, ST6GALNAC2, ST6GALNAC3, ST6GALNAC4, STT3A, SUMO1, TUSC3, UBA52, UBB, UBC, UBE2I,
ZDHHC11, ZDHHC2, ZDHHC20, ZDHHC3, ZDHHC5, ZDHHC8, ZDHHC9

Gene list: Translation of Structural Proteins_9694635
Link: https://reactome.org/PathwayBrowser/#/R-HSA-9694635
